Organism: Homo sapiens
Source: miEAA, MNDR precursor

microRNAs (12):
hsa-mir-1184-1, hsa-mir-124-2, hsa-mir-124-3, hsa-mir-151a, hsa-mir-1972-1, hsa-mir-203a, hsa-mir-371a, hsa-mir-451a, hsa-mir-486-1, hsa-mir-509-1, hsa-mir-663a, hsa-mir-664a

microRNA set: Infertility Male
